negative regulation of protein kinase B signaling (GO:0051898)
Drosophila melanogaster, FlyEnrichr library GO Biological Process GeneRIF Predicted zscore

Set type: genes predicted for the term from their co-expression with genes already linked to it

Genes (18):
- Sym (Symplekin)
- mei-41 (meiotic 41)
- SMC1 (Structural maintenance of chromosomes 1)
- Dcr-1 (Dicer-1)
- cnk (connector enhancer of ksr)
- RecQ5 (RecQ5 helicase)
- Cul4 (Cullin 4)
- rod (rough deal)
- Nipped-A (Nipped-A)
- vimar (visceral mesodermal armadillo-repeats)
- msps (mini spindles)
- pds5 (precocious dissociation of sisters 5)
- Nup154 (Nucleoporin 154kD)
- sax (saxophone)
- Spc105R (Spc105-related)
- emb (embargoed)
- Ge-1 (Ge-1)
- Map205 (Microtubule-associated protein 205)
